nail development
Rattus norvegicus, Gene Ontology annotations

The process whose specific outcome is the progression of a nail over time, from its formation to the mature structure. A nail is a horn-like envelope covering the outer end of a finger or toe, and consists of the nail plate, the nail matrix and the nail bed below it, and the grooves surrounding it.

Identifier: GO:0035878
Parent terms: is a animal gross anatomical part developmental process; part of limb development
Child terms with annotated genes: embryonic nail plate morphogenesis (4)
Aspect: biological process
Evidence codes: ISO sequence orthology

Genes annotated directly (2):
- Itga6 (integrin subunit alpha 6): involved in, ISO
- Itgb4 (integrin subunit beta 4): involved in, ISO

Genes annotated directly: acts upstream of or within, ISO (4):
Hoxc13 Rspo4 Prkab1 Foxn1

Further genes annotated to more specific terms (4):
Fzd6, Msx1, Msx2, Prickle1
